Organism: Homo sapiens
Source: Harmonizome
SNP-phenotype associations curated by ClinVar users from various sources

Primary erythromelalgia: SCN9A
Cerebral palsy, spastic quadriplegic, 3: AP4M1
Ceroid lipofuscinosis neuronal 5: CLN5
Marfan's syndrome: FBN1, LTBP2, TGFBR2
  OMIM mapping confirmed by DO. [SN]. (Human Disease Ontology, DOID_14323)
Pineal hyperplasia AND diabetes mellitus syndrome: INSR
Periodic fever, menstrual cycle-dependent: HTR1A
Delta-0-thalassemia: HBD
Nijmegen breakage syndrome-like disorder: RAD50
Ceroid lipofuscinosis neuronal 7: MFSD8
Mental retardation with language impairment and autistic features: FOXP1
Leprechaunism syndrome: INSR
Ichthyosis, spastic quadriplegia, and mental retardation: ELOVL4
Long QT syndrome 2: KCNH2
Atrioventricular septal defect, partial, with heterotaxy syndrome: CRELD1
Spondyloepiphyseal dysplasia congenita: COL2A1
  OMIM mapping confirmed by DO. [SN]. (Human Disease Ontology, DOID_14789)
Intermediate maple syrup urine disease type 2: DBT
Limb-girdle muscular dystrophy, type 2A: CAPN3
Microcephaly 11, primary, autosomal recessive: PHC1
Deafness, autosomal recessive 86: TBC1D24
Pitt-Hopkins-like syndrome 2: NRXN1
Mental retardation, anterior maxillary protrusion, and strabismus: SOBP
Cholestanol storage disease: CYP27A1
Glaucoma, primary open angle, juvenile-onset: CYP1B1
Wolfram-like syndrome, autosomal dominant: WFS1
Bernard-Soulier syndrome type C: GP9
Joubert syndrome 21: CSPP1
Ceroid lipofuscinosis, neuronal, 2: TPP1
Premature ovarian failure 5: NOBOX
Pena-Shokeir syndrome type I: RAPSN
Hearing impairment: GJB2
  A decreased magnitude of the sensory perception of sound. (Human Phenotype Ontology, HP_0000365)

Collection: ClinVar Gene-Phenotype Associations
